Phenotype: interrenal primordium
Species: Danio rerio
Database: ZFIN single-gene phenotypes, by affected structure or process
Description: Multi-tissue structure located in the kidney that develops into the interrenal gland.
Identifier: ZFA:0001346
Parent terms: is a anatomical entity; is a multi-tissue structure; part of pronephros
Child terms with annotated genes: interrenal  angiogenic sprout (5)
Aspect: zebrafish anatomy

Genes whose perturbation gives this phenotype (8):
- hey2 (hes related family bHLH transcription factor with YRPW motif 2): (centered) WT + MO1-hey2 ZDB-PUB-100621-20
- nr5a1a (nuclear receptor subfamily 5, group A, member 1a): (absent) nr5a1a<b1388/b1388> ZDB-PUB-210317-11
- etsrp (ETS1-related protein): (left side unfused from interrenal primordium right side) y1Tg + MO1-etsrp + MO2-etsrp ZDB-PUB-100621-20; (bilateral) y1Tg + MO1-etsrp + MO2-etsrp ZDB-PUB-100621-20
- itga5 (integrin subunit alpha 5): (left side unfused from interrenal primordium right side) s843Tg + MO2-itga5 + MO3-itga5 ZDB-PUB-120905-5; (morphology) s843Tg + MO2-itga5 + MO3-itga5 ZDB-PUB-120905-5
- fn1a (fibronectin 1a): (left side unfused from interrenal primordium right side) s843Tg + MO3-fn1a ZDB-PUB-120905-5; (position) s843Tg + MO3-fn1a ZDB-PUB-120905-5; (morphology) s843Tg + MO3-fn1a ZDB-PUB-120905-5; 5 more
- wt1a (WT1 transcription factor a): (increased size) TU + MO3-wt1a ZDB-PUB-110901-20; (decreased size) WT + MO1-wt1a ZDB-PUB-030408-12
- brca2 (BRCA2 DNA repair associated): (increased amount) WT + MO2-brca2 ZDB-PUB-170607-8; (increased distribution) WT + MO2-brca2 ZDB-PUB-170607-8; (increased size) WT + MO3-brca2 ZDB-PUB-170607-8; 7 more
- tnnt2a (troponin T type 2a (cardiac)): (position) s843Tg + MO1-tnnt2a ZDB-PUB-120905-5

Further genes annotated to more specific terms (2):
klf2a, mmp2
